Organism: Rattus norvegicus
Source: Gene Ontology annotations
Aspect: biological process
Evidence codes: IEA electronic annotation; ISO sequence orthology; ISS sequence or structural similarity

Genes annotated directly (2):
- Bap1 (BRCA1 associated deubiquitinase 1): involved in, IEA; ISO
- F2rl1 (F2R like trypsin receptor 1): involved in, ISS; IEA; ISO

Further genes annotated to more specific terms (110):
Ephb6 P2rx7 Itgb2 Wnt4 Prdx2 Itgad Fosl2 Ptprc Npr3 Gapt Cd70 Fkbp1a Il33 Shb Prkcd Impdh2 Rag2 Gja1 Malt1 Vav1 Satb1 Clu Il34 Mcemp1 Ccnd3
Card11 Kctd9 Tnfsf18 Lef1 Abl1 Lyn Ctps1 Cd151 Flt3 Slamf1 Fyn Elf4 Cd79a Crip3 Tnfsf11 Tnfrsf4 Rc3h2 Tlr4 Pura Hells Cr2 Rps6 Mir25 Mef2c Azi2
Il9 Dock2 Cd180 Ebi3 Il23a Lipa Emp2 Nfkbiz Cd40lg Il9r Msn Cd19 Nfix Il7r Ncstn Ifnb1 Lmbr1l Pikfyve Hspd1 Cxcr4 Trem2 Dock8 Vpreb1a Ndp Zbtb32
Tnfsf4 Ripk2 Slamf6 Tp53 Gba1 Tbk1 Rasgrp1 Hprt1 Slfn2 Bcl2 Psmb10 Cd86 Myc Csf1 Itgam Cd209d Cx3cl1 Muc19 Alkbh5 Itgal Washc1 Impdh1 Plcl2 Il15 Tgfb1
Rc3h1 Slc11a1 Btk Cxcl12 Vpreb1b Pcyt1a Bax Armc5 Csf1r Fkbp1b

GO term: leukocyte proliferation
The expansion of a leukocyte population by cell division.
Identifier: GO:0070661
Parent terms: is a cell population proliferation
Child terms with annotated genes: osteoclast proliferation (5); mononuclear cell proliferation (94); monocyte proliferation (1); macrophage proliferation (10); mast cell proliferation (1)
